rod photoreceptor phosphodiesterase 6 complex
Canis lupus familiaris, Gene Ontology annotations

A heterotetrameric cGMP phosphodiesterase complex found in the disc membranes of rod photoreceptor outer segments. It consists of two catalytic subunits, PDE6A and PDE6B, and two inhibitory gamma-subunits, PDE6G. In response to activation by transducin, the complex hydrolyzes cyclic GMP, thereby mediating the light-induced closure of cGMP-gated ion channels during rod phototransduction.

Identifier: GO:7770030
Synonyms: rod PDE6 complex; rod photoreceptor PDE6 complex
Parent terms: is a membrane protein complex; part of rod photoreceptor disc membrane
Aspect: cellular component
Evidence codes: IEA electronic annotation

Genes annotated directly (2):
- PDE6A (phosphodiesterase 6A): part of, IEA
- PDE6B (phosphodiesterase 6B): part of, IEA
